# thyrotoxicosis

Organism: Homo sapiens
Source: Alliance of Genome Resources disease annotations
Evidence codes: IEA electronic annotation

A thyroid gland disease that is characterized by excess thyroid hormone.

Associated genes (2):
- MT-CYB (mitochondrially encoded cytochrome b): marker via orthology, IEA based on Mt-cyb (Rno)
- IL10 (interleukin 10): marker via orthology, IEA based on Il10 (Rno)

Identifier: DOID:7997
Synonyms: thyrotoxicoses
Parent terms: is a hyperthyroidism
